Disease: Weight Gain
Species: Rattus norvegicus
Database: Rat Genome Database disease ontology annotations
Description: Increase in BODY WEIGHT over existing weight.
Identifier: DOID:9004657
Synonyms: Weight Gains
Parent terms: is a Body Weight Changes
Evidence codes: ISO sequence orthology

Genes annotated directly (122):
- App (amyloid beta precursor protein): ISO from CTD PMID:19030233
- Akr1c2 (aldo-keto reductase family 1, member C2): ISO from CTD PMID:25322899
- Slu7 (spliceosome associated SLU7): ISO from CTD PMID:19030233
- Acadm (acyl-CoA dehydrogenase medium chain): ISO from CTD PMID:19030233
- Gh1 (growth hormone 1): ISO from CTD PMID:17372281
- Kcnmb1 (potassium calcium-activated channel subfamily M regulatory beta subunit 1): ISO from CTD PMID:27288421
- Lbp (lipopolysaccharide binding protein): ISO from CTD PMID:19030233
- Pcyox1 (prenylcysteine oxidase 1): ISO from CTD PMID:19030233
- Mir21 (microRNA 21): ISO from CTD PMID:26996129
- Adipoq (adiponectin, C1Q and collagen domain containing): ISO from CTD PMID:12860835
- Ndc1 (NDC1 transmembrane nucleoporin): ISO from CTD PMID:19030233
- Nus1 (NUS1 dehydrodolichyl diphosphate synthase subunit): ISO from CTD PMID:33812996
- Osbpl8 (oxysterol binding protein-like 8): ISO from CTD PMID:19030233
- Mmp12 (matrix metallopeptidase 12): ISO from CTD PMID:19030233
- Zwilch (zwilch kinetochore protein): ISO from CTD PMID:19030233
- Map4 (microtubule-associated protein 4): ISO from CTD PMID:19030233
- Serpinb6a (serpin family B member 6A): ISO from CTD PMID:19030233
- Lep (leptin): ISO from CTD PMID:15070752
- Tacr1 (tachykinin receptor 1): ISO PMID:21467195
- Ezh2 (enhancer of zeste 2 polycomb repressive complex 2 subunit): ISO from CTD PMID:30971429
- Lepr (leptin receptor): ISO from CTD PMID:15809509
- Ndufb9 (NADH:ubiquinone oxidoreductase subunit B9): ISO from CTD PMID:19030233
- Ryk (receptor-like tyrosine kinase): ISO from CTD PMID:19030233
- Vdr (vitamin D receptor): ISO PMID:30905785
- Cnr1 (cannabinoid receptor 1): ISO from CTD PMID:20107430
- Fbxo21 (F-box protein 21): ISO from CTD PMID:19030233
- Anxa5 (annexin A5): ISO from CTD PMID:19030233
- Tnf (tumor necrosis factor): ISO from CTD PMID:20521320
- Hcrt (hypocretin neuropeptide precursor): ISO from CTD PMID:27071101
- Galt (galactose-1-phosphate uridylyltransferase): ameliorates, ISO PMID:34964137
- Metrnl (meteorin-like, glial cell differentiation regulator): ISO from CTD PMID:30213948
- Copg2 (coat protein complex I subunit gamma 2): ISO from CTD PMID:19030233
- Oxt (oxytocin/neurophysin I prepropeptide): ISO from CTD PMID:18562099
- Apbb2 (amyloid beta precursor protein binding family B member 2): ISO from CTD PMID:19030233
- Bcat1 (branched chain amino acid transaminase 1): ISO from CTD PMID:19030233
- Ido1 (indoleamine 2,3-dioxygenase 1): ISO from CTD PMID:27020609
- Pycard (PYD and CARD domain containing): ISO from CTD PMID:24508291
- Scd2 (stearoyl-Coenzyme A desaturase 2): ISO from CTD PMID:19030233
- Cyp2d4 (cytochrome P450, family 2, subfamily d, polypeptide 4): ISO from CTD PMID:19997080
- Vim (vimentin): ISO from CTD PMID:19030233
- Sepsecs (Sep (O-phosphoserine) tRNA:Sec (selenocysteine) tRNA synthase): ISO from CTD PMID:19030233
- Cavin1 (caveolae associated protein 1): ISO from CTD PMID:19030233
- Kcnma1 (potassium calcium-activated channel subfamily M alpha 1): ISO from CTD PMID:27605626
- Gsn (gelsolin): ISO from CTD PMID:19030233
- Pomc (proopiomelanocortin): ISO from CTD PMID:4367732
- Tert (telomerase reverse transcriptase): ISO from CTD PMID:39265716
- Igfbp5 (insulin-like growth factor binding protein 5): ISO from CTD PMID:19030233
- Sorbs2 (sorbin and SH3 domain containing 2): ISO from CTD PMID:19030233
- Gpr55 (G protein-coupled receptor 55): ISO from CTD PMID:30148676
- Nsd1 (nuclear receptor binding SET domain protein 1): ISO from ClinVar PMID:12464997
- Sts (steroid sulfatase): ISO from CTD PMID:24497646
- Stim2 (stromal interaction molecule 2): ISO from CTD PMID:19030233
- Ghrl (ghrelin and obestatin prepropeptide): ISO from CTD PMID:16493877
- Clic4 (CLIC family member 4): ISO from CTD PMID:19030233
- Lpgat1 (lysophosphatidylglycerol acyltransferase 1): ISO from CTD PMID:19030233
- Fstl1 (follistatin-like 1): ISO from CTD PMID:19030233
- Ppard (peroxisome proliferator-activated receptor delta): ISO from CTD PMID:20176998
- Ramp2 (receptor activity modifying protein 2): ISO from CTD PMID:19030233
- Iqgap1 (IQ motif containing GTPase activating protein 1): ISO from CTD PMID:19030233
- Zdhhc2 (zDHHC palmitoyltransferase 2): ISO from CTD PMID:19030233
- Pik3ca (phosphatidylinositol-4,5-bisphosphate 3-kinase, catalytic subunit alpha): ISO from CTD PMID:19030233
- Drd2 (dopamine receptor D2): ISO from CTD PMID:20375926
- Dnah11 (dynein, axonemal, heavy chain 11): ISO from CTD PMID:19030233
- Rpl28 (ribosomal protein L28): ISO from CTD PMID:19030233
- Nek7 (NIMA-related kinase 7): ISO from CTD PMID:19030233
- Gdf15 (growth differentiation factor 15): ISO from CTD PMID:19030233
- Sptbn1 (spectrin, beta, non-erythrocytic 1): ISO from CTD PMID:19030233
- Palm2akap2 (PALM2 and AKAP2 fusion): ISO from CTD PMID:19030233
- Calm1 (calmodulin 1): ISO from CTD PMID:19030233
- Htr2c (5-hydroxytryptamine receptor 2C): ISO from CTD PMID:19434072
- Hycc2 (hyccin PI4KA lipid kinase complex subunit 2): ISO from CTD PMID:19030233
- Mest (mesoderm specific transcript): ISO from CTD PMID:19030233
- Myo10 (myosin X): ISO from CTD PMID:19030233
- Ace (angiotensin I converting enzyme): ISO from CTD PMID:25322899
- Mapre1 (microtubule-associated protein, RP/EB family, member 1): ISO from CTD PMID:19030233
- Rfng (RFNG O-fucosylpeptide 3-beta-N-acetylglucosaminyltransferase): ISO from CTD PMID:19030233
- Scd (stearoyl-CoA desaturase): ISO from CTD PMID:21661758
- Sparc (secreted protein acidic and cysteine rich): ISO from CTD PMID:19030233
- Tpm4 (tropomyosin 4): ISO from CTD PMID:19030233
- Mmp2 (matrix metallopeptidase 2): ISO from CTD PMID:25322899
- Il7 (interleukin 7): ISO from CTD PMID:20376352
- Arhgef12 (Rho guanine nucleotide exchange factor 12): ISO from CTD PMID:19030233
- Mprip (myosin phosphatase Rho interacting protein): ISO from CTD PMID:19030233
- Palld (palladin, cytoskeletal associated protein): ISO from CTD PMID:19030233
- Ahr (aryl hydrocarbon receptor): ISO from CTD PMID:27020609
- Npr3 (natriuretic peptide receptor 3): ISO from CTD PMID:19030233
- Anxa2 (annexin A2): ISO from CTD PMID:19030233
- Fez2 (fasciculation and elongation protein zeta 2): ISO from CTD PMID:19030233
- Rps28 (ribosomal protein S28): ISO from CTD PMID:19030233
- Sri (sorcin): ISO from CTD PMID:33930463
- Grb14 (growth factor receptor bound protein 14): ISO from CTD PMID:19030233
- Slc6a3 (solute carrier family 6 member 3): ISO PMID:26406335
- Prkd3 (protein kinase D3): ISO from CTD PMID:19030233
- Hdhd2 (haloacid dehalogenase-like hydrolase domain containing 2): ISO from CTD PMID:19030233
- Sipa1l1 (signal-induced proliferation-associated 1 like 1): ISO from CTD PMID:19030233
- Cd36 (CD36 molecule): ISO from CTD PMID:19030233
- Cpe (carboxypeptidase E): ISO PMID:26406335
- Fto (FTO, alpha-ketoglutarate dependent dioxygenase): ISO from CTD PMID:25322899
- Gnb3 (G protein subunit beta 3): ISO from CTD PMID:16141801
- Mapt (microtubule-associated protein tau): ISO from CTD PMID:29203278
- Nfe2l2 (NFE2 like bZIP transcription factor 2): ISO from CTD PMID:35204086
- Fggy (FGGY carbohydrate kinase domain containing): ISO from CTD PMID:29220483
- Mrtfa (myocardin related transcription factor A): ISO from CTD PMID:33779332
- Vps13d (vacuolar protein sorting 13 homolog D): ISO from CTD PMID:19030233
- Me1 (malic enzyme 1): ISO from CTD PMID:19030233
- Ctsd (cathepsin D): ISO from CTD PMID:19030233
- Cav1 (caveolin 1): ISO from CTD PMID:19030233
- Prps1 (phosphoribosyl pyrophosphate synthetase 1): ISO from CTD PMID:19030233
- Dync1li2 (dynein, cytoplasmic 1 light intermediate chain 2): ISO from CTD PMID:19030233
- Sestd1 (SEC14 and spectrin domain containing 1): ISO from CTD PMID:19030233
- Large1 (LARGE xylosyl- and glucuronyltransferase 1): ISO from CTD PMID:19030233
- Setbp1 (SET binding protein 1): ISO from CTD PMID:19030233
- Insig2 (insulin induced gene 2): ISO from CTD PMID:18195716
- Rps8 (ribosomal protein S8): ISO from CTD PMID:19030233
- Asip (agouti signaling protein): ISO from CTD PMID:37769864
- Tsen2 (tRNA splicing endonuclease subunit 2): ISO from CTD PMID:19030233
- Myo1b (myosin Ib): ISO from CTD PMID:19030233
- Nid1 (nidogen 1): ISO from CTD PMID:19030233
- Abcg1 (ATP binding cassette subfamily G member 1): ISO from CTD PMID:17194745
- Fgf1 (fibroblast growth factor 1): ISO from CTD PMID:19030233
- Fbln2 (fibulin 2): ISO from CTD PMID:19030233
- Ddo (D-aspartate oxidase): ISO from CTD PMID:16525061
